# AAG codon-amino acid adaptor activity

Organism: Candida dubliniensis CD36
Source: Gene Ontology annotations
Aspect: molecular function
Evidence codes: ISM sequence model

A triplet codon-amino acid adaptor activity that recognizes an AAG codon.

Genes annotated directly (3):
- tK(CUU)3: enables, ISM PMID:9023104
- tK(CUU)1: enables, ISM PMID:9023104
- tK(CUU)2: enables, ISM PMID:9023104

Identifier: GO:0033444
Parent terms: is a triplet codon-amino acid adaptor activity
